Organism: Homo sapiens
Source: Harmonizome dataset TISSUES Text-mining Tissue Protein Expression Evidence Scores
Set type: tissue
Association: protein-tissue associations from automated text-mining of biomedical literature
Measurement: association by text-mining

Genes (57):
- ELANE (elastase, neutrophil expressed)
- ATP2B2 (ATPase plasma membrane Ca2+ transporting 2)
- ATP2B1 (ATPase plasma membrane Ca2+ transporting 1)
- ATP2A3 (ATPase sarcoplasmic/endoplasmic reticulum Ca2+ transporting 3)
- CRYAA (crystallin alpha A)
- MIR184 (microRNA 184)
- CCNDBP1 (cyclin D1 binding protein 1)
- BIN3 (bridging integrator 3)
- FOXE3 (forkhead box E3)
- PSMB5 (proteasome 20S subunit beta 5)
- ATP2B3 (ATPase plasma membrane Ca2+ transporting 3)
- ANKRD1 (ankyrin repeat domain 1)
- SLC23A1 (solute carrier family 23 member 1)
- NHS (NHS actin remodeling regulator)
- GRAP2 (GRB2 related adaptor protein 2)
- MIR31 (microRNA 31)
- AKR1B1 (aldo-keto reductase family 1 member B)
- ACOT7 (acyl-CoA thioesterase 7)
- CTRL (chymotrypsin like)
- MIR222 (microRNA 222)
- CRYGS (crystallin gamma S)
- CRYGD (crystallin gamma D)
- HSPB1 (heat shock protein family B (small) member 1)
- AGPS (alkylglycerone phosphate synthase)
- TGFB2 (transforming growth factor beta 2)
- RYR1 (ryanodine receptor 1)
- HSF4 (heat shock transcription factor 4)
- TXNRD1 (thioredoxin reductase 1)
- ITGA3 (integrin subunit alpha 3)
- NPTXR (neuronal pentraxin receptor)
- NPR3 (natriuretic peptide receptor 3)
- TPT1 (tumor protein, translationally-controlled 1)
- UBB (ubiquitin B)
- FN1 (fibronectin 1)
- EPHA2 (EPH receptor A2)
- TPI1 (triosephosphate isomerase 1)
- BAX (BCL2 associated X, apoptosis regulator)
- CASP3 (caspase 3)
- ANXA5 (annexin A5)
- YY1 (YY1 transcription factor)
- DNAH8 (dynein axonemal heavy chain 8)
- FGF2 (fibroblast growth factor 2)
- CASP9 (caspase 9)
- CD6 (CD6 molecule)
- ITGB1 (integrin subunit beta 1)
- SERPINH1 (serpin family H member 1)
- ITGA5 (integrin subunit alpha 5)
- ATP11A (ATPase phospholipid transporting 11A)
- SLC12A7 (solute carrier family 12 member 7)
- NPPC (natriuretic peptide C)
- PDGFRB (platelet derived growth factor receptor beta)
- ANXA2 (annexin A2)
- LMNA (lamin A/C)
- PTGER4 (prostaglandin E receptor 4)
- CAST (calpastatin)
- CALD1 (caldesmon 1)
- PDGFRA (platelet derived growth factor receptor alpha)

Gene list: human lens epithelial cell line
Human lens epithelial cell line. (BRENDA Tissue and Enzyme Source Ontology, BTO_0003072)
